microRNA set: PSPC1
Species: Homo sapiens
Database: miEAA, miRTarBase mature

microRNAs (29):
- hsa-miR-3688-3p
- hsa-miR-6505-5p
- hsa-miR-520d-5p
- hsa-miR-548aq-3p
- hsa-miR-3184-3p
- hsa-miR-7856-5p
- hsa-miR-128-3p
- hsa-miR-3613-3p
- hsa-miR-376c-3p
- hsa-miR-606
- hsa-miR-27a-3p
- hsa-miR-29b-2-5p
- hsa-miR-524-5p
- hsa-miR-548ae-3p
- hsa-miR-302c-5p
- hsa-miR-5582-3p
- hsa-miR-1264
- hsa-miR-3681-3p
- hsa-miR-27b-3p
- hsa-miR-548ah-3p
- hsa-miR-548j-3p
- hsa-miR-216a-3p
- hsa-miR-101-3p
- hsa-miR-299-5p
- hsa-miR-3143
- hsa-miR-513a-5p
- hsa-miR-548am-3p
- hsa-miR-548aj-3p
- hsa-miR-548x-3p
